PC(20:3(5Z,8Z,11Z)/14:1(9Z))
Homo sapiens, Harmonizome dataset HMDB Metabolites of Enzymes

Link: http://www.hmdb.ca/metabolites/HMDB08362
Set type: metabolite
Association: protein-metabolite associations by manual literature curation
Measurement: association by literature curation

Genes (77):
ABCB4 APOA5 ARFGAP1 ATP10A ATP10B ATP10D ATP11A ATP11B ATP11C ATP8A1 ATP8A2 ATP8B1 ATP8B2 ATP8B3 ATP8B4 ATP9A BDH1 CEPT1 CHKA CHPT1 CLC LCAT LPCAT1 LPCAT2 LPCAT3
LRAT LYPLA1 LYPLA2 MOGAT2 PCTP PCYT1A PCYT1B PEBP1 PEBP4 PEMT PITPNA PITPNB PITPNM1 PITPNM2 PITPNM3 PLA2G10 PLA2G12A PLA2G12B PLA2G15 PLA2G1B PLA2G2A PLA2G2C PLA2G2D PLA2G2E PLA2G2F
PLA2G3 PLA2G4A PLA2G4B PLA2G4C PLA2G4D PLA2G4E PLA2G4F PLA2G5 PLA2G6 PLB1 PLCD3 PLD1 PLD2 PLD3 PLD4 PLD6 PLSCR1 PLSCR2 PLSCR3 PLSCR4 PLSCR5 PLTP PNPLA6 PTDSS1 SCGB1A1
SGMS1 SGMS2
